# SADDAN

Organism: Homo sapiens
Source: Alliance of Genome Resources disease annotations
Evidence codes: IAGP association of genotype and phenotype

A syndrome characterized by severe achondroplasia, developmental delay and acanthosis nigricans that has material basis in heterozygous mutation in the FGFR3 gene on chromosome 4p16.

Associated genes (1):
- FGFR3 (fibroblast growth factor receptor 3): implicated, IAGP

Identifier: DOID:0111158
Synonyms: SADDAN dysplasia; SADDAN dysplasias; severe achondroplasia with developmental delay and acanthosis nigricans
Parent terms: is a autosomal dominant disease; is a syndrome; is a achondroplasia
